Drugs and their targets in the Therapeutic Target Database (DSigDB)
Organism: Homo sapiens

Apixaban: inhibitor of F10; drug s of F10
octopamine: inhibitor of F10; drug s of F10
Tetrachlorosalicylanilide: inhibitor of F10
Vanoxerine [INN]: inhibitor of F10
AGN-PC-0MU5U9: inhibitor of F10
Edoxaban tosylate monohydrate: drug s of F10
Nadroparin: drug s of F10
Valspodar: inhibitor of F10
Tas 103: inhibitor of F10
3-Hydroxyaspartic acid: inhibitor of F10
Tegaserod maleate: inhibitor of F10
Arixtra: inhibitor of F10; drug s of F10
CHEMBL403629: inhibitor of F10
Letaxaban: inhibitor of F10; drug s of F10
Otamixaban: inhibitor of F10; drug s of F10
CHEMBL551991: inhibitor of F10
5-desgalloylstachyurin: inhibitor of F10, F2
AGN-PC-00CQIC: inhibitor of F10, F2
BMS-740808: inhibitor of F10, F2
Tellimagrandin II: inhibitor of F10, F2
Casuariin: inhibitor of F10, F2
Melagatran: inhibitor of F10, F2, PLG
Pedunculagin: inhibitor of F10, F2, SQLE
benzylamine 6: inhibitor of F10, F7, F2
RWJ-671818: inhibitor of F10, KCNH2, F2
BMS-344577: inhibitor of F10, PLAT, F2
CHEMBL410189: inhibitor of F2
macrocyclic tripeptide motif: inhibitor of F2
dysinosin A: inhibitor of F2
D-Phenylalanyl-N-(3-Methylbenzyl)-L-Prolinamide: inhibitor of F2
CHEMBL438400: inhibitor of F2
D-Phenylalanyl-N-(3-Fluorobenzyl)-L-Prolinamide: inhibitor of F2
CHEMBL414125: inhibitor of F2
y-27632: inhibitor of ROCK1, F2; drug s of F2
6-(2-HYDROXY-CYCLOPENTYL)-7-OXO-HEPTANAMIDINE: inhibitor of F2
cyclotheonamide E4: inhibitor of F2
DNC000863: inhibitor of F2
Bivalirudin: inhibitor of F2; drug s of F2
HEMI-BABIM: inhibitor of F2
CHEMBL427951: inhibitor of F2
